# SDHAP1

Organism: Homo sapiens
Source: miEAA, NPInter mature

microRNAs (7):
- hsa-miR-324-3p
- hsa-miR-34a-3p
- hsa-miR-34c-5p
- hsa-miR-370-3p
- hsa-miR-449a
- hsa-miR-449b-3p
- hsa-miR-6893-3p
